# muscle cell of abdominal 7 ventral longitudinal muscle 4

Organism: Drosophila melanogaster
Source: Alliance of Genome Resources curated wild-type expression

Any muscle cell (FBbt:00005074) that is part of some abdominal 7 ventral longitudinal muscle 4 (FBbt:00058742).

Genes expressed here (2):
- NetB (Netrin-B): (embryonic stage 14, RNA in situ) PMID:8780645
- Tl (Toll): (embryonic stage, in situ reporter) PMID:1505024

Identifier: FBbt:00000940
Synonyms: A7 VL4 cell
Parent terms: is a muscle cell of A1-7 ventral longitudinal muscle 4; is a abdominal 7 ventral longitudinal muscle cell; part of abdominal 7 ventral longitudinal muscle 4
